CAMTA2 (calmodulin binding transcription activator 2)
Homo sapiens, ChEA3 tissue library, skin

Content: genes co-expressed with the factor in samples of this tissue

Co-expressed genes (300):
SORBS3 ZNF865 SYVN1 WDTC1 FBRS CIC ATN1 AKT1S1 RAB11B TLE5 CRTC2 GRINA RELA CIZ1 TGFB1 ARHGDIA PTPN23 WIZ EVI5L AP2A1 DLGAP4 MAPKAPK2 ZYX PPP1R9B DVL3
MLLT1 HSF1 INF2 TMEM184B ZER1 FHIP2B BCL9L PLXNB2 CYB5R3 SCAF1 MARK4 CDC42EP1 WBP2 GNB2 NCOR2 PRKACA RAB5C GSK3A CLPTM1 MAPRE3 EPN1 ZBTB45 TFE3 RAB1B GNA11
SCAMP4 MGAT4B ATF6B RIPOR1 VPS37C MAPK7 MYO1C NUCB1 ZFAND3 GNAI2 LRP10 MEF2D SRC PACS1 REXO1 PNPLA2 ATXN2L SIN3B PIK3R2 AP2A2 CTDNEP1 MED15 SDF4 CSNK1D TMEM259
P4HB HGS GBF1 PPP1R12C ABTB1 PPP1R18 LMF2 PPDPF DLST MBD6 MAP2K7 MAP4 MAP2K2 TESK1 RAI1 TNRC18 NDST1 EHD2 TSC22D4 CAPNS1 CHPF GRN SLC9A1 RAB11FIP5 PPP6R1
TBC1D9B PPP2R5B QSOX1 HDAC10 GPC1 TNFRSF1A PLEKHM2 PIP5K1C KLC2 CD151 OTUD5 FURIN MAP7D1 G6PD RPL28 PDLIM7 ATXN7L3 RFNG DMPK EML3 SEC16A ATP6V0C ZC3H3 PIEZO1 SCYL1
PLPPR2 ADD1 SCAMP2 CNOT12 FKBP8 CEP170B SLC39A13 CCDC9 ZDHHC1 SZRD1 RXRB AC138969.4 ARSA RIN3 SHKBP1 SNX33 GDI1 CTDSP2 MED25 SELENON BTBD2 CTDSP1 NPEPL1 ANAPC2 CDC42BPB
BMP1 ZSWIM8 DAPK3 RRAS ZNF777 MGRN1 STAT6 GPR137 GNAS HNRNPUL2-BSCL2 UBXN6 CHMP4B ZNF358 TPD52L2 PSKH1 FZR1 MTSS2 CTIF TBC1D17 USF2 ECE1 ZNF598 LZTS2 CUEDC1 HDAC7
GIT1 AKT2 PCNX3 OSBPL5 TEAD3 PEA15 ATG9A PTMS STARD3 SKI GNB1 SLC38A10 DYRK1B NAPA MAST2 ZMIZ2 GLIS2 INPPL1 ZNF653 CNOT3 CD81 LDLRAP1 TBC1D25 ANKRD11 MED16
SAMD4B SSH3 ANKRD52 CDIPT CORO1B ELF4 CAPN1 RARA TBKBP1 NFIC RAD23A CAPZB ABL1 CHMP1A SYMPK AGAP3 UBE2Z CDK16 MIB2 FAM234A KLF16 UBALD1 RING1 TRAF7 WASH7P
SLC12A4 WASF2 RNPEPL1 TMEM115 RTL8C PLCD3 ARAF MICALL2 TTC7A DAP TADA3 FAM219A MGAT1 MMP14 ARHGEF2 RAB35 SHC1 LAMP1 YKT6 ELK1 MINK1 ABCA2 CC2D1A MRTFA TMEM256-PLSCR3
ERGIC1 NPDC1 IMPDH1 SIX5 RUSF1 RP11-989E6.13 STRN4 ERF RP11-603B24.2 RP1-130H16.18 UPF1 FLYWCH1 ACTN4 RUSC2 DDA1 B4GALT2 ULK1 GJD3 ARHGAP23 PNPLA6 USP20 SH2B1 TMEM175 BAG6 ARL8A
NAA60 PRKCSH RNH1 CSNK1G2 RIC8A SH3PXD2A NFE2L1 NSMF TEPSIN SH3GL1 POLR2A CCDC106 RHOT2 SBF1 AKT1 CLSTN1 SBNO2 CHD3 GAS2L1 SHARPIN STIM1 PKD1 PCBP4 EHD1 MLF2
